Organism: Xenopus laevis
Source: Gene Ontology annotations
Aspect: biological process
Evidence codes: ISA sequence alignment

Genes annotated directly (1):
- fgf9.S (fibroblast growth factor 9 S homeolog): acts upstream of or within, ISA PMID:16219985

GO term: positive regulation of cardiac muscle cell proliferation
Any process that activates or increases the frequency, rate or extent of cardiac muscle cell proliferation.
Identifier: GO:0060045
Parent terms: is a positive regulation of cell population proliferation; is a positive regulation of cardiac muscle tissue growth; is a regulation of cardiac muscle cell proliferation
Regulates: positively regulates cardiac muscle cell proliferation
